Organism: Homo sapiens
Source: Harmonizome dataset DisGeNET Gene-Disease Associations
Set type: disease
Association: gene-disease associations curated from genetic association studies
Measurement: genetic association by data aggregation from genome-wide association and other genetic association studies

Genes (10):
- MT-CO2 (mitochondrially encoded cytochrome c oxidase II)
- PLG (plasminogen)
- PDE4A (phosphodiesterase 4A)
- PTGS2 (prostaglandin-endoperoxide synthase 2)
- AVPR2 (arginine vasopressin receptor 2)
- COX8A (cytochrome c oxidase subunit 8A)
- AVP (arginine vasopressin)
- PRKCA (protein kinase C alpha)
- FGF23 (fibroblast growth factor 23)
- AQP2 (aquaporin 2)

Gene list: Congenital Nephrogenic Diabetes Insipidus
Link: https://www.disgenet.org/browser/0/1/0/C0677501
